# Fam135a

Organism: Mus musculus
Source: miEAA, miRTarBase mature

microRNAs (2):
mmu-let-7b-5p, mmu-miR-324-3p
